serine palmitoyltransferase complex
Saccharomyces cerevisiae S288C, Gene Ontology annotations

A protein complex that catalyses the condensation of L-serine with palmitoyl-CoA to form 3-ketosphinganine, the sphingoid base which is the starting point for all sphingolipids. In bacteria the enzyme is a cytoplasmic homodimer, whereas in eukaryotes the enzyme is a multiprotein complex localised to the endoplasmic reticulum. The eukaryotic complex consists of catalytic components (SPTLC1, SPTLC2 and SPTLC3 in humans; LCB1 and LCB2 in S. cerevisiae) and regulatory components, which include activators (SPTSSA/SPTSSB in humans, TSC3 in S. cerevisiae) and negative regulators (ORMDL1/ORMDL2/ORMDL3 in humans, ORM1/2 in S. cerevisiae ).

Identifier: GO:0017059
Parent terms: is a palmitoyltransferase complex
Aspect: cellular component
Evidence codes: IBA biological aspect of ancestor; IDA direct assay; IMP mutant phenotype; IPI physical interaction

Genes annotated directly (6):
- LCB1 (serine C-palmitoyltransferase LCB1): is active in, IMP PMID:8058731 | part of, IDA PMID:20182505; IPI PMID:20182505
- LCB2 (serine C-palmitoyltransferase LCB2): is active in, IMP PMID:8058731 | part of, IDA PMID:20182505; IPI PMID:20182505; IBA
- ORM1 (sphingolipid homeostasis protein ORM1): part of, IDA PMID:20182505; IPI PMID:20182505; IBA
- ORM2 (sphingolipid homeostasis protein ORM2): part of, IDA PMID:20182505; IPI PMID:20182505; IBA
- SAC1 (phosphatidylinositol-3-phosphatase SAC1): part of, IDA PMID:20182505; IPI PMID:20182505
- TSC3 (Tsc3p): part of, IDA PMID:20182505; IPI PMID:20182505
